Organism: Homo sapiens
Source: Enrichr library BioPlex 2017
Set type: proteins that physically interact with the named protein or belong to its complex
Resource: http://bioplex.hms.harvard.edu/

Genes (10):
- H2BC1 (H2B clustered histone 1)
- MCM3 (minichromosome maintenance complex component 3)
- H3C1 (H3 clustered histone 1)
- H2AX (H2A.X variant histone)
- ASF1A (anti-silencing function 1A histone chaperone)
- SPIN2B (spindlin family member 2B)
- MCM10 (minichromosome maintenance 10 replication initiation factor)
- H4C1 (H4 clustered histone 1)
- ASF1B (anti-silencing function 1B histone chaperone)
- SSRP1 (structure specific recognition protein 1)

Gene list: MCM6
